Organism: Homo sapiens
Source: miEAA, GO Annotations indirect mature

microRNAs (119):
- hsa-miR-101-3p
- hsa-miR-103a-3p
- hsa-miR-107
- hsa-miR-125b-5p
- hsa-miR-1271-3p
- hsa-miR-1293
- hsa-miR-130a-3p
- hsa-miR-130b-3p
- hsa-miR-132-3p
- hsa-miR-140-5p
- hsa-miR-144-3p
- hsa-miR-145-5p
- hsa-miR-1468-3p
- hsa-miR-15a-5p
- hsa-miR-15b-5p
- hsa-miR-16-5p
- hsa-miR-194-5p
- hsa-miR-195-5p
- hsa-miR-199a-5p
- hsa-miR-19a-3p
- hsa-miR-19b-3p
- hsa-miR-205-3p
- hsa-miR-20b-5p
- hsa-miR-21-5p
- hsa-miR-2113
- hsa-miR-212-3p
- hsa-miR-301a-3p
- hsa-miR-301b-3p
- hsa-miR-302a-3p
- hsa-miR-302b-3p
- hsa-miR-302c-3p
- hsa-miR-302d-3p
- hsa-miR-302e
- hsa-miR-30a-3p
- hsa-miR-30d-3p
- hsa-miR-30e-3p
- hsa-miR-31-5p
- hsa-miR-3138
- hsa-miR-3180-5p
- hsa-miR-32-3p
- hsa-miR-32-5p
- hsa-miR-323a-5p
- hsa-miR-3529-3p
- hsa-miR-363-5p
- hsa-miR-3658
- hsa-miR-3666
- hsa-miR-3681-5p
- hsa-miR-369-3p
- hsa-miR-372-3p
- hsa-miR-373-3p
- hsa-miR-374a-5p
- hsa-miR-374b-5p
- hsa-miR-374c-5p
- hsa-miR-376c-3p
- hsa-miR-379-3p
- hsa-miR-411-3p
- hsa-miR-424-5p
- hsa-miR-4276
- hsa-miR-4291
- hsa-miR-4295
- hsa-miR-4468
- hsa-miR-4483
- hsa-miR-4506
- hsa-miR-454-3p
- hsa-miR-4666a-3p
- hsa-miR-4712-5p
- hsa-miR-4760-5p
- hsa-miR-487a-5p
- hsa-miR-487b-5p
- hsa-miR-497-5p
- hsa-miR-5010-3p
- hsa-miR-5094
- hsa-miR-5190
- hsa-miR-5195-3p
- hsa-miR-519a-3p
- hsa-miR-519b-3p
- hsa-miR-519c-3p
- hsa-miR-520a-3p
- hsa-miR-520b-3p
- hsa-miR-520c-3p
- hsa-miR-520d-3p
- hsa-miR-520e-3p
- hsa-miR-545-3p
- hsa-miR-548aj-5p
- hsa-miR-548aw
- hsa-miR-548c-3p
- hsa-miR-548f-5p
- hsa-miR-548g-5p
- hsa-miR-548x-5p
- hsa-miR-550a-3-5p
- hsa-miR-550a-5p
- hsa-miR-550b-2-5p
- hsa-miR-5582-3p
- hsa-miR-5585-3p
- hsa-miR-5692b
- hsa-miR-5692c
- hsa-miR-600
- hsa-miR-655-3p
- hsa-miR-6745
- hsa-miR-6756-5p
- hsa-miR-6766-5p
- hsa-miR-6806-5p
- hsa-miR-6826-5p
- hsa-miR-6838-5p
- hsa-miR-6849-5p
- hsa-miR-6869-5p
- hsa-miR-7154-5p
- hsa-miR-7161-3p
- hsa-miR-770-5p
- hsa-miR-7856-5p
- hsa-miR-8060
- hsa-miR-8061
- hsa-miR-8062
- hsa-miR-8081
- hsa-miR-891b
- hsa-miR-92a-3p
- hsa-miR-92b-3p
- hsa-miR-935
- hsa-miR-98-5p

microRNA set: midbrain morphogenesis (GO:1904693)
